Organism: Nakaseomyces glabratus CBS 138
Source: Gene Ontology annotations
Aspect: molecular function
Evidence codes: IEA electronic annotation

Genes annotated directly (1):
- CAGL0F05797g: enables, IEA

GO term: cohesin loader activity
Facilitating a conformational change to load a cohesin complex around sister chromatids.
Identifier: GO:0061775
Synonyms: cohesin loading activity
Parent terms: is a catalytic activity, acting on DNA
